Organism: Canis lupus familiaris
Source: Gene Ontology annotations
Aspect: molecular function
Evidence codes: IEA electronic annotation

Genes annotated directly (1):
- PROX1 (prospero homeobox 1): enables, IEA

GO term: DNA binding domain binding
Binding to a protein's DNA binding domain (DBD).
Identifier: GO:0050692
Synonyms: DBD binding
Parent terms: is a protein domain specific binding
